microRNA set: NONHSAG053243
Species: Homo sapiens
Database: miEAA, NPInter mature

microRNAs (12):
hsa-miR-1298-5p, hsa-miR-134-5p, hsa-miR-135b-5p, hsa-miR-25-3p, hsa-miR-3118, hsa-miR-363-5p, hsa-miR-367-3p, hsa-miR-433-3p, hsa-miR-493-5p, hsa-miR-758-3p, hsa-miR-92a-1-5p, hsa-miR-92b-3p
